Organism: Homo sapiens
Source: miEAA, miRTarBase mature

microRNAs (70):
hsa-miR-1249-5p, hsa-miR-1270, hsa-miR-1286, hsa-miR-1298-5p, hsa-miR-1301-5p, hsa-miR-1343-5p, hsa-miR-1915-5p, hsa-miR-194-3p, hsa-miR-205-5p, hsa-miR-2276-5p, hsa-miR-2278, hsa-miR-26a-1-3p, hsa-miR-26a-2-3p, hsa-miR-3150a-3p, hsa-miR-3175, hsa-miR-3183, hsa-miR-3665, hsa-miR-3680-5p, hsa-miR-3689d, hsa-miR-3928-3p, hsa-miR-4287, hsa-miR-4469, hsa-miR-4494, hsa-miR-4683, hsa-miR-4685-3p,
hsa-miR-4708-5p, hsa-miR-4722-5p, hsa-miR-4723-3p, hsa-miR-4747-5p, hsa-miR-4778-3p, hsa-miR-4779, hsa-miR-491-5p, hsa-miR-499b-5p, hsa-miR-502-5p, hsa-miR-506-5p, hsa-miR-5193, hsa-miR-5196-5p, hsa-miR-5693, hsa-miR-6134, hsa-miR-620, hsa-miR-6502-5p, hsa-miR-6731-3p, hsa-miR-6731-5p, hsa-miR-6741-3p, hsa-miR-6749-3p, hsa-miR-6763-5p, hsa-miR-6769b-3p, hsa-miR-6777-5p, hsa-miR-6795-3p, hsa-miR-6797-5p,
hsa-miR-6825-5p, hsa-miR-6826-3p, hsa-miR-6841-3p, hsa-miR-6851-5p, hsa-miR-6867-3p, hsa-miR-6875-3p, hsa-miR-6887-3p, hsa-miR-6889-5p, hsa-miR-6892-3p, hsa-miR-7106-5p, hsa-miR-7110-3p, hsa-miR-7113-3p, hsa-miR-766-5p, hsa-miR-7847-3p, hsa-miR-8085, hsa-miR-873-5p, hsa-miR-892c-5p, hsa-miR-92a-2-5p, hsa-miR-939-5p, hsa-miR-9500

microRNA set: SHISA6
